microRNA set: Highly expressed in CD8 lymphocyte
Species: Rattus norvegicus
Database: miEAA, Cellular miRNAome Highly expressed mature

microRNAs (10):
rno-let-7c-5p, rno-let-7f-5p, rno-let-7g-5p, rno-miR-142-5p, rno-miR-146b-5p, rno-miR-150-5p, rno-miR-16-5p, rno-miR-181a-5p, rno-miR-21-5p, rno-miR-92a-3p
